Set: GOBP_PHAGOSOME_MATURATION
Species: Homo sapiens
Database: MSigDB 2026.2.Hs, GO biological process
Description: phagosome maturation
Exact source: GO:0090382

Members (27):
- ARL8B (ARF like GTPase 8B)
- CLN3 (CLN3 lysosomal/endosomal transmembrane protein, battenin)
- CORO1A (coronin 1A)
- MCOLN1 (mucolipin TRP cation channel 1)
- MREG (melanoregulin)
- MTMR4 (myotubularin related protein 4)
- PIKFYVE (phosphoinositide kinase, FYVE-type zinc finger containing)
- PLA2G5 (phospholipase A2 group V)
- RAB14 (RAB14, member RAS oncogene family)
- RAB20 (RAB20, member RAS oncogene family)
- RAB31 (RAB31, member RAS oncogene family)
- RAB32 (RAB32, member RAS oncogene family)
- RAB34 (RAB34, member RAS oncogene family)
- RAB38 (RAB38, member RAS oncogene family)
- RAB39A (RAB39A, member RAS oncogene family)
- RAB43 (RAB43, member RAS oncogene family)
- RAB7A (RAB7A, member RAS oncogene family)
- RAB7B (RAB7B, member RAS oncogene family)
- SLAMF8 (SLAM family member 8)
- SLC4A7 (solute carrier family 4 member 7)
- SLC9A9 (solute carrier family 9 member A9)
- SRPX (sushi repeat containing protein X-linked)
- SYT11 (synaptotagmin 11)
- SYT7 (synaptotagmin 7)
- TMEM175 (transmembrane protein 175)
- VIPAS39 (VPS33B interacting protein, apical-basolateral polarity regulator, spe-39 homolog)
- VPS33B (VPS33B late endosome and lysosome associated)
